Organism: Rattus norvegicus
Source: Gene Ontology annotations
Aspect: molecular function
Evidence codes: IBA biological aspect of ancestor; IEA electronic annotation; ISO sequence orthology

Genes annotated directly (1):
- Trmt61a (tRNA methyltransferase 61A): enables, IEA; IBA; ISO

GO term: tRNA (adenine(58)-N1)-methyltransferase activity
Catalysis of the reaction: adenosine(58) in tRNA + S-adenosyl-L-methionine = H+ + N(1)-methyladenosine(58) in tRNA + S-adenosyl-L-homocysteine.
Identifier: GO:0160107
Synonyms: tRNA (adenine(58)-N(1))-methyltransferase activity; tRNA (m(1)A(58)) methyltransferase; tRNA m(1)A(58) methyltransferase
Parent terms: is a tRNA (adenine) methyltransferase activity
